microRNA set: Ascorbate and aldarate metabolism
Species: Homo sapiens
Database: miEAA, miRPathDB KEGG mature

microRNAs (4):
hsa-miR-376c-3p hsa-miR-548u hsa-miR-6509-3p hsa-miR-4645-3p
